Testosterone glucuronide
Homo sapiens, Harmonizome dataset MW Enzyme Metabolite Associations

Link: https://www.kegg.jp/entry/C11134
Set type: metabolite
Association: protein-metabolite associations from low-throughput or high-throughput metabolomics studies
Measurement: association by data aggregation

Genes (14):
UGT2B28, UGT1A8, UGT1A10, UGT2B4, UGT1A7, UGT2B7, UGT1A9, UGT2B17, UGT2B15, UGT1A6, UGT2A2, UGT1A4, UGT2B10, UGT2A1
